Organism: Homo sapiens
Source: Harmonizome dataset GeneRIF Biological Term Annotations
Set type: biological term
Association: gene-biological term associations from literature-supported statements describing functions of genes
Measurement: association by literature curation

Genes (10):
BAP1, RNF168, UIMC1, AURKA, DHX9, RAD18, BARD1, RNF169, PABPC1, BRCA1

Set: brca1interacting
